# MUTZ3

Organism: Homo sapiens
Source: Harmonizome dataset CCLE Cell Line Gene Mutation Profiles
Set type: cell line
Association: gene-cell line associations by mutation of gene in cell line
Measurement: gene mutation by hybrid capture sequencing

Genes (74):
AAK1 ADAM17 ADAM28 ADCK1 AKAP12 ALPK1 AURKC CACNB2 CCL3 CDK11B CEP43 CLTCL1 CTBP2 CXCL12 DACH1 DGKB DNMT3B EIF4E EP300 EPHA5 EPHA6 EPHA8 ETV1 FGFR3 FLI1
FLT4 FN1 GATA2 GRIA3 GUCY2C HIF1A HSP90B1 ILK ITGB1 ITPR2 KAT6B KLK7 KMT2C KRAS MAML3 MAP3K1 MAP3K6 MAPK14 MAPKBP1 MECOM MTMR11 MYB NCAM1 NEK3 NFATC1
NFKBIA NPM1 NPR1 NR1H2 PDGFRA PGR PIK3C2G PRKD3 PRKDC PSIP1 PTCH1 PTGS2 PTTG1 RBPJ RECQL4 STK31 TMEM123 TNFAIP3 TRIB2 TRPS1 TTN VEGFA VEGFC XPC
